synaptobrevin 2-SNAP-25-syntaxin-1a complex
Danio rerio, Gene Ontology annotations

A SNARE complex that contains synaptobrevin 2 (VAMP2), SNAP-25, and syntaxin 1a (or orthologs thereof).

Identifier: GO:0070044
Parent terms: is a SNARE complex
Aspect: cellular component
Evidence codes: IBA biological aspect of ancestor

Genes annotated directly (1):
- napbb (N-ethylmaleimide-sensitive factor attachment protein, beta b): part of, IBA
